PVWL
Caenorhabditis elegans, Alliance of Genome Resources curated wild-type expression

Interneuron, posterior ventral cord, few synapses.

Identifier: WBbt:0004066
Synonyms: TL.ppa
Parent terms: is a lumbar left ganglion neuron; is a post-embryonic cell; is a PVW

Genes expressed here (39):
- acr-5 (Acetylcholine receptor subunit alpha-type acr-5): (Nematoda Life Stage, in situ reporter) PMID:33378642
- ahr-1 (Aryl hydrocarbon receptor protein 1): (Nematoda Life Stage, in situ reporter) PMID:15136141
- ceh-100 (Homeobox domain-containing protein): (L4 larva Ce, expression assay) PMID:32814896
- ceh-14 (LIM/homeobox protein ceh-14): (Nematoda Life Stage, immunohistochemistry) PMID:10774727; (L4 larva Ce, in situ reporter) PMID:32814896; 2 more
- ceh-21 (Homeobox protein ceh-21): (L4 larva Ce, in situ reporter) PMID:32814896
- ceh-30 (Homeobox protein ceh-30): (L4 larva Ce, in situ reporter) PMID:32814896
- ceh-38 (Homeobox protein ceh-38;One cut domain family member): (L4 larva Ce, in situ reporter) PMID:32814896
- ceh-39 (Homeobox protein ceh-39): (L4 larva Ce, in situ reporter) PMID:32814896
- ceh-41 (Homeobox domain-containing protein): (L4 larva Ce, in situ reporter) PMID:32814896
- ceh-44 (Homeobox protein cut-like ceh-44): (L4 larva Ce, expression assay) PMID:32814896
- ceh-48 (One cut domain family member): (L4 larva Ce, in situ reporter) PMID:32814896
- ceh-58 (Homeobox domain-containing protein): (L4 larva Ce, expression assay) PMID:32814896
- ceh-63 (Homeobox protein ceh-63): (L4 larva Ce, in situ reporter) PMID:32814896
- ceh-74 (Homeobox domain-containing protein): (L4 larva Ce, in situ reporter) PMID:32814896
- ceh-82 (Homeobox domain-containing protein): (L4 larva Ce, in situ reporter) PMID:32814896
- ceh-88 (Homeobox domain-containing protein): (L4 larva Ce, in situ reporter) PMID:32814896
- ceh-89 (Homeodomain-only protein): (L4 larva Ce, expression assay) PMID:32814896
- dkf-2 (Serine/threonine-protein kinase dkf-2): (Nematoda Life Stage, in situ reporter) PMID:19671928
- dop-2 (Dopamine receptor 2): (Nematoda Life Stage, in situ reporter) PMID:33378642
- exc-7 (RRM domain-containing protein): (newly molted young adult hermaphrodite Ce, expression assay) PMID:32550450
- flp-12 (FMRF-Like Peptide): (Nematoda Life Stage, in situ reporter) PMID:33378642
- flp-2 (SPREPIRF-amide): (Nematoda Life Stage, in situ reporter) PMID:15236235
- flp-22 (SPSAKWMRF-amide 3): (Nematoda Life Stage, in situ reporter) PMID:15236235
- flp-7 (TPMQRSSMVRF-amide 2): (Nematoda Life Stage, in situ reporter) PMID:15236235
- gab-1 (Gamma-aminobutyric acid receptor subunit beta): (Nematoda Life Stage, in situ reporter) PMID:27740909
- inx-7 (Innexin;Innexin-7): (Nematoda Life Stage, in situ reporter) PMID:19621339
- kal-1 (WAP-type 'four-disulfide core): (Nematoda Life Stage, in situ reporter) PMID:11874923
- lgc-37 (Ligand-Gated ion Channel): (Nematoda Life Stage, in situ reporter) PMID:27740909
- lin-41 (Protein lin-41): (Nematoda Life Stage, expression assay) PMID:35622497
- nob-1 (Homeobox protein nob-1): (L4 larva Ce, in situ reporter) PMID:32814896
- ntr-1 (G-protein coupled receptors family 1 profile domain-containing protein;Nematocin receptor 1): (Nematoda Life Stage, in situ reporter) PMID:23112335
- ntr-2 (Nematocin receptor 2): (Nematoda Life Stage, in situ reporter) PMID:23112335
- oig-1 (Immunoglobulin domain-containing protein oig-1): (Nematoda Life Stage, in situ reporter) PMID:33378642
- php-3 (Homeobox protein php-3): (L4 larva Ce, expression assay) PMID:32814896
- tor-2 (Torsin): (Nematoda Life Stage, in situ reporter) PMID:15829632
- unc-86 (Transcription factor unc-86): (L4 larva Ce, expression assay) PMID:32814896
- unc-9 (Innexin;Innexin unc-9): (Nematoda Life Stage, in situ reporter) PMID:19621339
- vab-7 (Homeobox protein vab-7): (L4 larva Ce, expression assay) PMID:32814896
- zag-1 (Zinc finger E-box-binding homeobox protein zag-1): (L4 larva Ce, in situ reporter) PMID:32814896
